peptidyl-lysine trimethylation (GO:0018023)
Mus musculus, miEAA, GO Annotations indirect mature

microRNAs (18):
- mmu-miR-467g
- mmu-miR-19b-3p
- mmu-miR-301b-3p
- mmu-miR-466a-3p
- mmu-miR-466b-3p
- mmu-miR-1b-5p
- mmu-miR-466l-3p
- mmu-miR-410-3p
- mmu-miR-466o-3p
- mmu-miR-344d-3p
- mmu-miR-344e-3p
- mmu-miR-466d-3p
- mmu-miR-297b-3p
- mmu-miR-875-5p
- mmu-miR-466c-3p
- mmu-miR-466m-3p
- mmu-miR-466e-3p
- mmu-miR-466p-3p
